GO term: D-dopachrome decarboxylase activity
Species: Rattus norvegicus
Database: Gene Ontology annotations
Description: Catalysis of the reaction: D-dopachrome + H+ = 5,6-dihydroxyindole + CO2.
Identifier: GO:0033981
Synonyms: dopachrome decarboxylase activity
Parent terms: is a carboxy-lyase activity
Aspect: molecular function
Evidence codes: IDA direct assay; IEA electronic annotation; ISO sequence orthology

Genes annotated directly (1):
- Ddt (D-dopachrome tautomerase): enables, IDA PMID:8267597; IEA; ISO
